# regulation of microglial cell activation

Organism: Canis lupus familiaris
Source: Gene Ontology annotations
Aspect: biological process
Evidence codes: IEA electronic annotation

Any process that modulates the frequency, rate or extent of microglial cell activation.

Genes annotated directly (1):
- SPHK1 (sphingosine kinase 1): involved in, IEA

Further genes annotated to more specific terms (5):
CST7, NR1D1, SYT11, TAFA3, TREM2

Identifier: GO:1903978
Parent terms: is a regulation of macrophage activation; is a regulation of neuroinflammatory response
Regulates: regulates microglial cell activation
Child terms with annotated genes: negative regulation of microglial cell activation (4); positive regulation of microglial cell activation (2)
